# Bed nuclei of the stria terminalis, anterior division, anterolateral area

Organism: Mus musculus (genes given as human orthologs)
Source: Harmonizome dataset Allen Brain Atlas Adult Mouse Brain Tissue Gene Expression Profiles
Set type: tissue
Association: gene-tissue associations by differential expression of gene across tissues
Measurement: gene expression by in situ hybridization

High expression (820):
CA1, SEMA4D, IL36R, ZNF667, SELENBP1, HTR7, DZIP1L, ALOX15, LTO1, ZC3H12D, ZFP64, SRSF7, ZBTB14, SLC28A3, RGS9BP, LOC101929469, AUNIP, MSX2, SLC40A1, NPEPL1, KCTD11, NUP205, MAN2B1, FAM227B, MED16,
LPCAT1, DLX6, RMDN1, TCAF1, PHKA1, POLR3B, APOBEC4, SACK1B, RGS2, UPK3BL1, GTF3A, USP39, PDE1C, SRD5A2, MB, TSC2, SLC39A2, ZSWIM5, EBNA1BP2, RPS6KA4, METTL9, RFC2, USP12, MAK16, TRIM59,
TECRL, PDPK1, RBBP9, CENPH, TEX56P, CCNA2, TAB3, CD79B, CEP89, PTBP3, CLCF1, GADL1, C11orf52, HEATR3, PHC1, FYB2, IFT70B, RUBCN, FPGS, CHRNA2, DPY19L3, SYCE1, GPR19, PDYN, RGS20,
RINL, ITPRIP, ZNF189, FUT2, BUB1B, AFG1L, C5AR2, ALDH3A1, RXFP2, KCNQ5, ABCD1, MOB1A, ZFYVE21, CHRNA10, ZNF287, SEMA4B, GP1BB, HMBS, CDCA4, DOCK2, MSL3, XPA, RALBP1, GRHPR, LENG9,
CCNB3, ARHGEF9, DOCK10, HSF2BP, OPN4, LMLN, SNX18, TOP1, NAA25, ZNF280C, PCNP, GNB4, ZIC4, WFS1, HEXB, ZNF250, ZFAT, OR51A7, EZR, CA11, ERGIC2, FMO5, PDE11A, MYO3B, TNFSF18,
NHEJ1, IL36A, DCLRE1C, CD22, TENT2, COL6A1, ZSCAN12, LRIF1, ALG10, ARHGAP23, SLC30A5, SESN3, TMTC4, SLFN5, TNFRSF14, DDB2, AKAP1, STK26, MRE11, WNT3A, HIRIP3, TMED1, SYT6, AMN, NT5C1B,
GPAT3, WDR11, PAQR5, CASP6, ZNF773, NR2E1, TAL2, OR51F2, ZAN, PGPEP1L, TP73, ANTXR1, RAB31, OSER1, REM2, HNRNPH3, PDS5B, CATSPER3, SNAI3, ICAM1, GALR2, SH3GL3, TEX47, PTCHD3, CRABP1,
TEX46, POLD1, KCNJ2, FANCD2OS, KLHL7, CD209, SARS2, TAC3, SORCS3, ADSS2, CHMP6, ZNF217, TBC1D16, PPAN, MEOX2, SHKBP1, SPG21, AHRR, SH3RF2, BCL11B, MIEF2, S100A6, DNAJB8, E2F5, RIC8B,
MPHOSPH9, FANCL, CCDC9B, OSCP1, SPOCK3, ZNF383, ZNF593, SPATA16, SF3B1, CSMD3, BNIPL, TICAM1, GPANK1, DENND6A, IRF8, FFAR3, HMGXB3, SIM2, MRGPRD, BANF2, VWA2, BPIFB6, DNMT3L, AKAP3, CA13,
RPS6KA2, RBM27, FAAP20, BRMS1, MYO1A, PPP1R2, FAM114A2, SOFU1, THBS3, KAT14, NEMP2, BCAP29, FKBP1A, KLHL5, GPR83, OR52B4, ARAF, KIF11, ZNF592, POU3F4, PAPOLB, TXNDC16, SPATA19, CCNL1, RIIAD1,
SPIDR, CSN3, JMY, TRIM55, CACNA2D3, RBM12, MAN1A1, WDR17, EPHX2, CD300C, TRAIP, FAM120C, AREL1, CPLANE2, ITGB1BP1, TFAP2E, CNTNAP2, DDX52, SLC2A9, CFAP70, LONRF3, FGF2, PLCL2, CAPN6, TIGD3,
PRSS27, HOXC8, OR13C8, ZNF799, CEP162, SAP18, LTA4H, TACR1, DCHS1, CHRNG, CPVL, TMPRSS7, HTR1B, GJB3, CENPM, TAMM41, MCCC2, IPPK, NPHP1, ALK, LSM10, TOMM70, ATXN7L2, MRTFA, FOXM1,
MBIP, EXOSC6, S1PR3, FGFRL1, GNAL, CDC42EP3, KLHL29, LYPD3, PCCA, EBF2, SGCZ, ACTRT2, RPS6KA5, SUMO3, XIRP2, DPM1, NINJ2, SETD1A, MAP2, PSAPL1, SBK3, ADORA2A, DRD1, CLCA2, NPY2R,
SPTBN4, CPB2, LSG1, CHMP1B, PABPC4L, PRLHR, POPDC3, GCDH, SH2D5, AKR1C3, ADAMTS5, FGFBP1, GSTM3, IKZF2, GOLGA7, SLC25A14, AGER, GPRASP3, UCN3, ADAM17, BPI, CEP128, HNRNPM, JPH4, WNT2,
TAS2R41, CNGA1, PLD4, CEP170, PIERCE1, ABCC6, GRM7, ARHGAP10, KLK9, RAB22A, CAPS2, CD2BP2, MARVELD2, ZMYM6, MYT1L, ALKBH1, PLAUR, OR9A2, C1orf174, DGAT2, VN1R4, NETO1, FCRL5, DRD2, SCN5A,
ZNF668, GPR6, SPZ1, RTL1, NRAP, CHSY3, RNPEP, SYTL5, RASSF10, ADCY5, P2RY12, TMEM131L, CIRSR, SAMD12, SEC31B, BBS10, PAOX, CHD9, TXNDC2, SMARCA1, NIPAL2, FAM171A1, DRD3, AEBP2, PDE10A,
RAB8A, DBR1, FAM110B, GTF3C1, GNGT1, PPP1R1B, CDC14A, NLRP9, CPB1, MINDY4, DCAF13, RAC2, CEBPA, SNX31, TBCCD1, FDX1, RBM28, CDK2, RC3H1, CDK4, LRATD1, ITGA2B, GNG10, CD53, ERLIN1,
NFATC3, NUP160, NRP1, FLRT3, AZGP1, LOC728637, YLPM1, HP1BP3, KDELR1, QSOX2, GRM3, SLC35D3, RGS9, SERPINA9, CRYBG3, SAA2-SAA4, LHX6, SYT10, CPNE3, SOX8, TCF21, RASD2, CPSF3, COP1, CYP2C18,
GPR88, IL36B, SLC15A4, PROM1, BTG4, SYDE2, CEP68, INHA, ATP8A1, OXTR, DTWD2, MDH1B, TNFSF14, TRERF1, FLRT1, ZBED3, TRRAP, CDC27, OR10V1, PWWP2B, DDR2, ALX4, ST8SIA3, SNX8, MPZL1,
TCP1, CBX1, CACNA1E, SNX25, HOXB9, TINAGL1, USP13, SFT2D1, PTPN23, ADISSP, ING4, SERTAD4, FGF17, CENPB, SLPI, EFCC1, ELAPOR1, CCDC17, CD163, TAF1A, ATP5MF-PTCD1, SPINDOC, ZNF524, TMOD3, NTPCR,
STRN, SREK1, PICK1, EEIG1, INF2, PPP1R26, ZNF205, ACER2, CDHR3, TTC8, RAP2B, PTK6, PTGES, KCNA4, CHST1, OCRL, ZMYM5, KCNA5, PTPN5, ODAPH, TRAT1, TMEM160, MGAM, NPB, ZMYND10,
ZBTB25, PRPSAP1, GPR17, ZSWIM6, INCA1, ADGRB3, H2AZ2, ERBIN, NEDD9, GLT6D1, ABCC12, PLEKHA3, MAGED1, SYT5, FGF9, ZNF407, GUCY2C, CFAP20, SPTBN1, DPF1, UBA1, SLA2, MIB2, SBF2, GTSF1,
MRPL41, B9D1, ZC3H11A, SLC22A1, NPL, PLCD3, MYRF, MRGBP, CDC5L, EED, PARD3, PRKG1, TIAL1, CCL17, JAKMIP2, LHFPL4, ASH1L, DICER1, GMPR, PLIN1, ECEL1, ZBTB20, HNRNPDL, FAM53A, MAP2K1,
KHDRBS1, UGGT2, PKMYT1, TRIP6, TMEM35A, ACTN1, ROBO1, FAM47A, FNBP4, PPP1R21, FREY1, DSTYK, GATB, TRIM21, MAJIN, BCCIP, GNAI2, TET1, GPRIN3, SELPLG, RNASET2, HOXD4, PCDHGA9, THOC2, ANKRD45,
PENK, GPR152, ARL5C, ADCK1, BEND7, PGAP1, C16orf78, C19orf81, OTOF, LZTS3, CRH, GDPD3, HMGB4, GTF2H3, CFTR, MRNIP, DUSP11, C1QC, ITPRIPL1, SLC28A1, MEIS2, UNC93A, C1QA, PDGFRA, TESC,
ZNF655, COPG2, TMCO6, PEX12, SRRT, CTRL, PARP2, INTS14, TBL3, HSBP1, CHST4, PNMT, RYR1, CNNM3, C1orf53, KCNH6, TTC7A, MFSD8, TAFA3, TSPOAP1, ACSL5, PBX3, RBM17, LENG1, NFATC2,
CHD3, CNOT10, FLVCR2, NUP35, SMPD3, PCDH11X, ADAMTS9, IL10, TRIM39, ODAM, ZNF488, MOXD1, SCGB3A2, VWC2L, PKP1, C3orf70, KY, ARHGAP4, PIERCE2, OR8I2, MOSPD2, NAA16, OOEP, PPP2R2A, ANKRD61,
HDGFL3, POFUT1, MARCHF7, SMURF2, ZNF704, ZNF516, DAAM1, AP1AR, ACTL6B, FNDC9, CHUK, ADGRL3, IGF1, CCDC14, R3HDML, JADE3, DNM1, MVP, WDR45B, FBXL5, CDK19, FBXO25, ITGAL, TINF2, PXK,
PDE3A, GUCY1A1, PIANP, CPSF4, TRIM40, RPGR, H2AC15, GFI1, RING1, NSG2, RFC1, BDKRB2, AQP2, OPRK1, AP4M1, TLX1, PCDHA4, SPATA13, SPEG, ZNF511, SH3GLB2, ASCL1, PMS1, P2RY1, LGALS4,
HPCA, RAB27B, BRWD3, NCAPG2, MAPKBP1, TIFA, KIAA0040, CD300LB, SP8, LAMC1, BIRC3, MFSD2B, DPT, LRP6, TWNK, GGCX, SPATA6, ANKRD27, HUS1B, POLR1G, BPIFA1, AP1S1, GPC3, ZMPSTE24, ZDHHC2,
SFI1, C16orf95, SLC12A1, CYB561D1, ZEB1, PEG10, CDC42EP4, GABRR2, KIF17, POU3F2, MACC1, ZNF483, STK33, BLOC1S4, CARF, PCNA, YTHDC1, SLC12A9, DMRTA1, CACNG3, ZBTB34, DSC1, MLANA, SSH2, BBS5,
CUTC, CCR6, ZNRF2, DMAC1, GDNF, BBS2, SEMA3C, SMAD4, SYS1, TMEFF2, GABRB3, LRRTM3, GGN, IFFO2, POLE, RAPGEF6, FCN1, CTNNA3, ACSF3, BICDL2, FRMD8, MARCHF10, DRD5, PLXNB3, ACTR5,
GABRG1, SOWAHA, LCA5, BRAF, PSD, OR5A1, GADD45B, BAZ1A, FAM117B, VAX1, MCM3AP, UGT3A1, SERPINE2, GAD2, C11orf96, GAD1, SLMAP, TXNDC5, EDDM3B, ARHGAP28

Low expression (645):
NUDT5, KCNU1, NMNAT1, SLAMF9, ACSS3, ADAM2, FMO4, NAA20, SNTA1, VGLL4, GJA8, ZNF420, SLC35F6, MED22, RHOC, HOXC4, UCHL5, B3GNT7, RNF185, C1QTNF9B, SLC27A5, CLN3, TERB1, FBN1, GRAP2,
CENPQ, PLPPR1, FGF5, STAP2, PIN1, HECW1, ALG1, HSPB6, ENDOV, TRAM2, HEMK1, LSMEM1, ZFP69, MYH3, KDM8, RNF41, MMP20, RAB20, TPH1, CKMT2, MORN5, H2BC7, VNN1, RB1CC1, C2orf76,
FTH1, RBIS, ELOC, PRR23A, CHMP2B, TRAF3IP3, NUFIP1, COA4, PIP4P2, CDYL2, USP36, RPP25, TBC1D12, OR52L1, CASP8AP2, CD34, NOL10, COL5A3, FRMPD1, KLHL27, PTGIS, CWF19L2, HIF1AN, MSANTD1, COQ6,
CIB3, IL11RA, MRPL11, OVCH2, CD164L2, PNLIPRP2, MARCHF1, PSMC3, PRSS38, STMND1, B3GNT4, OR1J1, ABHD16B, MAP2K2, MANBA, NUP54, GAS1, GON4L, LPAR5, DNASE1L1, NKPD1, PSME3, SLC25A20, FUNDC1, NRN1,
GZMH, SPATA20, PRDX4, WFIKKN1, PGC, COIL, BLM, KRT27, KATNB1, CD19, SLC43A1, ZG16, EPG5, RIPPLY2, USP44, OR13D1, SEC23A, UTP3, MTCH2, MINDY3, PRKAA2, SNX11, DVL3, RHOJ, RTN4RL2,
OAS3, INA, UGT2B7, C6orf15, SACK1H, CIITA, MISP, PPM1G, ATL3, TMEM221, TRIB3, NYAP2, INO80D, BEST2, RBBP4, RAB2B, DNAJA1, BCHE, CSNK2B, TMF1, GLIS3, TBX10, GOLPH3L, TMEM60, FOXO4,
B3GAT3, TTBK1, CHEK2, CDON, MROH9, ZNF567, INCENP, NECTIN1, ADAMTS19, ZNF14, GPAT2, TEX261, REX1BD, CTLA4, KCNJ3, LAPTM4A, CSNK1G3, FSIP1, HAX1, ADAMTSL4, TMED6, COX6B1, ZCCHC4, UBXN2A, IRGM,
MTFP1, TMEM150C, NSMCE1, GPR119, SLC25A36, SNRPD3, PIGX, CPTP, HSD17B14, FBXO40, SLC5A6, NR1D1, ELOVL2, C1R, ST3GAL3, WIZ, UBE2F, RAB10, ERI1, SNAP23, MCM9, JHY, GPATCH2, ADRA2A, WWOX,
MAD2L1BP, DDX59, EPB42, CLDND1, RNPS1, HNRNPF, AIMP2, PDHX, PUS10, CNTN4, OLFM1, ZNF48, GLMP, YIF1A, PPM1L, BPIFA3, IGSF21, ITGB6, MYADM, ZRANB3, CPXCR1, SLC39A9, SHISA2, PALM2AKAP2, SDC4,
RTN4IP1, NIPAL1, PRELP, TNK1, LPAR3, ARHGAP9, NINL, GNPTAB, SOCS4, CLTRN, ARHGAP17, C10orf88, GLRX2, MCEMP1, TTLL5, SLC38A12, ZFYVE19, CLINT1, AP3M1, TMEM208, TMEM108, ZDHHC5, MCOLN2, GATA6, CRISP1,
CD3G, AIFM3, RENBP, SH3TC1, TERB2, LMAN2, CXXC5, MAPKAPK2, RUSC2, ELP4, ADAMTS20, TBC1D7, TM4SF4, MEX3A, CD3D, IQCK, INHBC, LIPT2, LEPR, TAT, DUOXA2, TTC4, ZNF639, GALNT9, NOP53,
STBD1, PPFIA1, OR3A3, CYP4F8, MAFG, ITGA7, STK3, MFSD6, NAT9, FOXI1, ZNF697, RAB11A, TMEM52B, CACYBP, G6PC1, TCIM, APBA1, PFN1, KRT40, AQP11, SH3GL2, AKR7A2, PDP2, ZFAND4, IGF2R,
GPR18, SIGLEC9, CNOT4, ATOSB, MRPL43, CBX8, TCEA3, MYL12B, EML4, CYP24A1, CRPPA, DNAJC6, OTOG, IFNK, AMDHD1, CEP192, SINHCAF, EMC4, BLVRB, SCN1B, CEP70, KANK2, LRIG2, MAST1, DENND3,
UAP1L1, PPM1B, PDSS1, PLIN5, PHYH, CASQ1, CLEC4F, ZC3H12A, EIF1AY, FAM234A, LRRC59, JAGN1, DCAF4, TANC1, SLC11A2, TMCO4, CTXN2, GASK1A, NBEAL2, PSENEN, VSIG10, GDF10, KPNA1, KCNE2, ZSCAN30,
MPI, ARHGEF37, PLEKHO2, ATM, ARL8A, H1-0, ZIC3, ANXA11, ERGIC1, LCP2, ZNF175, TARM1, GLE1, MEPE, MYF5, LMNA, RFXANK, PSMD2, TDP2, SDHAF3, TADA1, ARL1, FKTN, EIF2B4, CASTOR1,
IMPA2, HADH, HSD17B12, NT5DC3, KLC2, MATN3, GML, TSLIG1, PRSS12, MIDEAS, CDK16, TM9SF1, IL2RB, THUMPD2, PIR, SLC20A1, SHOX2, YPEL4, AOX1, NECAB3, BRSK2, SMC2, PRDM5, ZNF622, SLC35A3,
ZC3HAV1L, AGTPBP1, XTBD1, FBLN7, TP53INP2, AARD, LIFR, PBX1, MFSD12, OSTN, SENP5, RTN4R, ZUP1, IFNLR1, PRSS58, EFR3A, IFIT1, MRPL47, YAE1, COQ10A, SNX12, NTNG2, PEX10, ELL2, SELENOT,
KLHDC2, ADCY8, CCR1, FAM228B, SLC30A3, MRPL35, DCAF5, SLC27A3, VMP1, QPRT, THAP1, PSMB7, MYBPC1, CCNJ, JUND, FBXO48, ZNF519, ZMIZ1, ALLC, B4GALT5, RASEF, STMN3, SLC25A5, SNCB, ERCC6L,
CSHL1, SLC25A44, DOCK9, ISM1, VSTM4, TBCB, TMEM171, CAMK2G, S100A9, GLB1, OTC, ARSA, RIMS1, DAB2IP, SLC25A22, KRT7, RPP40, MEF2B, IKBKB, GKN2, PLA2G2C, ZBTB4, INPP4A, PADI1, TTC23L,
PDIA3, PELI2, TAF13, ICAM4, SLC2A6, CISD1, USB1, ARHGAP15, FSIP2, LRRCC1, NR4A2, ATP6V1G1, TLE3, STK35, GOLPH3, RNF217, MAP3K11, TRMT112, SCGB3A1, APLNR, TRIM25, LACC1, ANAPC13, NFIB, SYNGR1,
TMEM204, SRP68, TWF2, TMCO1, CASKIN1, KIAA1614, DRG2, EIF5B, CDS2, DGKE, GINS3, PP2D1, CRKL, MRRF, ACBD3, MED21, TMEM9B, ARHGEF25, PNPLA2, ANKRD2, SZT2, ZNF865, TRMT6, SIAH3, MASTL,
CACNG7, SMAP1, MDGA1, SMG6, CCDC71L, ATF5, SMTNL2, CRYGB, RUNX1, P4HA2, PRSS45P, MAPK13, MPDZ, HSD3B1, SNRNP25, PIGB, NR2E3, SLC23A2, GLI2, KLHL42, WRAP53, ARMC3, LIM2, SLC25A46, PAICS,
RABL3, MLXIPL, SNN, LRRC57, ABCB6, TRIM8, ZMAT3, TEX30, CEP20, NID2, ATP9B, POLR3K, REEP6, SNPH, PACSIN3, LRRFIP1, FZD9, RTEL1, TTLL7, MRPS34, BMP6, ENO1, HSPB7, NPVF, CSNK1D,
SEPTIN3, NEFH, CHRNE, WARS1, KLRG2, NSDHL, STOM, DDX11, MRGPRX4, MCRS1, UBXN1, GRSF1, PLEK2, MOB4, HDHD3, AGXT2, GABBR2, PROC, NDST2, SKIDA1, EIF1B, ZBTB48, OR4E2, FASLG, KRT25,
ALOX5, CFLAR, GAS6, DECR2, C8B, NCKIPSD, ST8SIA5, SLC5A1, CEP57, TMUB2, FBXL15, CDK14, TMEM154, MICU3, TXNRD2, HPGD, MRPL22, POU2F1, DAO, FBRS, TRPV4, PHEX, FAM174C, LTC4S, PAQR4,
CDC42BPG, MTF1, MRPS35, TPST2, TM6SF1, KIAA2013, GALE, MID1, KRT12, SQLE, FXYD1, NFKBIE, CXCR2, HSH2D, ATPSCKMT, CLHC1, C17orf67, ZNF780B, AMIGO1, RABEP2
